Organism: Homo sapiens
Source: ChEA3 tissue library, circulatory
Content: genes co-expressed with the factor in samples of this tissue

Co-expressed genes (300):
ZNF81, CCT4P2, MIA2, CTC-559E9.6, CTLA4, RP11-402K9.1, SMPD4P1, PINLYP, CATSPERB, RP11-369K16.1, HNRNPA1P3, AL138479.3, RP11-254B13.4, RP11-206L10.8, IGDCC3, RP11-829H16.5, TSPAN32, RP11-490K7.4, ZNF101P2, ABCG5, SIRPB3P, RP11-178C3.6, RFX4, CCL19, CASP16P,
HSPE1P18, PRKN, MRPL37P1, COX7CP1, ENPP7P8, SUGT1P3, RP11-122C5.2, HNRNPA1P68, RP11-767N6.2, OR8S1, CD1C, HIF1AP1, AC011816.1, ARSF, SERTAD4BP, CYP2F1, XX-CR54.1, ATP13A5, TRAJ26, TBCAP3, S100A8, CLECL1, SNX31, AMZ2P2, TRAJ53,
FLACC1, MYO1G, HPCAL4, RP11-161H23.8, FPR2, RP11-537I16.2, AC010150.1, RAD1P2, TRBV14, RP11-454H13.1, IL27, SUMO1P1, AL355480.3, MORN3, TRAV26-1, OR5K2, AC254995.1, TRAV13-1, RPL30P1, CCNT2P1, RGL4, RP11-640N20.1, AL353898.1, AC087651.2, RP11-144C15.1,
CXorf65, CRIP1P2, APOOP5, AC090154.1, EIF1P4, CH17-262O2.2, KB-1410C5.4, OFD1P13Y, AC073551.1, RP11-753C18.8, PABPC1P5, NSRP1P1, H2BW1, HPGDS, RFPL2, OTUD7A, RP11-478C6.4, RP11-328L11.1, IPMKP1, RP11-187E13.3, CCT6A3P, AF277315.13, FXYD7, CYCSP55, RP3-323K23.3,
RP11-307O1.1, FAAH2, RP11-496H1.1, ALK, TRGV3, RP3-403A15.1, CTD-2017D15.1, CCL15, FCER1A, DENND1C, RP11-402J7.2, FMO3, NIPA2P2, ABHD17AP3, CRIP1P4, RP11-356M17.1, RPL7AP12, RPS29P13, RP5-1053E7.2, ALG10, CTSG, PABPC1P3, SLC52A1, RP11-290D2.5, CLEC4A,
KRASP1, FAM209B, SNRPGP1, TRGVB, AC105052.1, RP13-483F6.2, CELA2A, RP11-77K12.7, RP11-511B7.1, RP11-439K3.4, KRTCAP3, MYL11, ZDHHC4P1, OR10AE3P, TNFRSF18, RP11-249C24.12, EEF1A1P39, USP9YP3, RP4-539M6.18, RPL38P4, CTD-3141N22.1, RP11-262M14.2, RP3-437C15.1, PDCD1, AF165138.7,
AKR1C7P, AC208162.1, AC225828.1, AC254847.1, RP11-344N17.11, RYKP1, ZNF257, BEST2, SLC6A11, RP11-666A8.11, RP11-164N20.2, EIF1P5, AIPL1, RP4-612B18.3, FGF21, CTD-2651B20.5, ARL4AP1, TMEM210, RP11-108B14.4, FMO4, XXBAC-BCX105G6.12, H2BW2, RP11-209A2.1, CYP2D7, PTPN6,
AC107081.1, SLC15A2, AC104843.4, RP11-288H12.3, DOCK2, ELOCP32, RP11-577H5.1, AC006445.6, ZNF14, OTOG, CTC-463N11.1, ZNF8-ERVK3-1, AC005086.1, RPL12P30, CYCSP46, RPL21P40, RSBN1L, PTH2R, RP11-654E17.2, RP11-216N21.1, RPL23AP58, PAX3, RPL21P136, TRAF6P1, RP11-270C12.3,
BOLL, RP11-104C4.6, RP11-502F1.2, RP11-365O16.1, C9orf50, HLA-DRB2, LYLDT1, CYP4F30P, RP11-417B4.3, RP11-497K15.1, RP11-569A2.2, RP4-736I12.1, NDUFB4P9, ZNF165, RP11-504P24.5, SAXO5, RP11-91I11.1, RP11-157F20.1, RP11-686D22.6, VWA7, TIMM17BP1, RP11-259P15.1, COX4I1P2, FRG1KP, RP11-490D19.8,
OFD1, RP11-451M19.2, RP11-25H11.1, PPIAP20, RPL29P25, RP11-363H12.1, RP11-436J20.1, RP11-294O2.1, SEPTIN1, TRGV2, TBX19, AC006445.7, ZNF701, AC096649.1, YWHAEP7, RPL21P107, RPL36AP6, SH2D1A, QRSL1P3, RP11-183C12.1, RPS26P34, DMRT1, MCHR2, DYNLL1P6, TP53AIP1,
RPS3AP1, CFAP52, RP11-364B6.2, FAM153A, OR1J1, RPL5P20, NPIPA3, RAC1P1, SEPTIN7P3, PRKCQ, FLJ42102, CTB-31N19.4, MRPS21P3, ADGRG4, SMIM1, IPO7P1, TAGAP, SPTLC1P5, RP11-321A17.3, RP4-778K6.1, TRPM6, RP11-641C17.1, LPAL2, ANKAR, ARMC8P1,
RPL31P59, TRGV10, P2RX3, RP11-175I6.1, RP11-347C12.1, MICOS10P2, RP11-112N19.1, EIF5P1, ARMH1, TMEM92, RP11-959I15.1, IGSF22, CD7, DSG3, RP11-446E24.4, CTB-88F18.3, CCDC77, TRAV12-3, RP11-330L19.2, EIF1P3, RP3-454G6.2, HIGD1AP10, RP11-66N5.2, CDC42P6, HMGN3P1

Transcription factor: PROX2 (prospero homeobox 2)
